retinal disease
Rattus norvegicus, Rat Genome Database disease ontology annotations

An eye disease that is located in the retina.

Identifier: DOID:5679
Synonyms: retinal diseases; RETINAL DISORDER; RETINAL DISORDERS
Parent terms: is a eye disease
Child terms with annotated genes: bradyopsia (2); Aland Island eye disease (1); bestrophinopathy (2); Bietti crystalline corneoretinal dystrophy (3); cone dystrophy (11); foveal hypoplasia 1 (1); foveal hypoplasia 2 (1); retinal dystrophy with leukodystrophy (1); retinal arterial tortuosity (2); retinal vasculopathy with cerebral leukodystrophy (1); distal arthrogryposis type 5 (1); familial benign fleck retina (1); fundus albipunctatus (6); hypertensive retinopathy (2); retinopathy of prematurity (59); angioid streaks (1); Leber congenital amaurosis (81); retinal vascular disease (206); retinitis (26); retinal detachment (44); retinal edema (16); retinal degeneration (567); night blindness (35); Retinal Hemorrhage (3); Retina Reperfusion Injury (42); Roifman Syndrome (1); Central Serous Chorioretinopathy (1); Vitreoretinopathy with Phalangeal Epiphyseal Dysplasia (1); Microcephaly and Chorioretinopathy (4); Retinal Neoplasms (22); Retinal Dysplasia (4); Retinal Neovascularization (16); Sickle Cell Retinopathy (1); neovascular inflammatory vitreoretinopathy (16)
Further genes annotated only to more specific terms: 726
Evidence codes: IDA direct assay; IEP expression pattern; ISO sequence orthology

Genes annotated directly (111):
- Adamts18 (ADAM metallopeptidase with thrombospondin type 1 motif, 18): ISO from ClinVar PMID:23818446
- Mmp9 (matrix metallopeptidase 9): ISO from CTD PMID:23075401
- Cdh23 (cadherin-related 23): ISO from ClinVar PMID:11138009; ISO PMID:14609561
- Ercc8 (ERCC excision repair 8, CSA ubiquitin ligase complex subunit): ISO PMID:17145777
- Prph2 (peripherin 2): IEP PMID:8320859; ISO from ClinVar PMID:11934323
- Sdccag8 (SHH signaling and ciliogenesis regulator SDCCAG8): ISO from CTD PMID:20835237
- Nbas (NBAS subunit of NRZ tethering complex): ISO from ClinVar PMID:26073778
- Rp1 (RP1, axonemal microtubule associated): ISO from ClinVar PMID:11095597
- Cacna2d4 (calcium voltage-gated channel auxiliary subunit alpha2delta 4): ISO from ClinVar PMID:17033974
- Tnf (tumor necrosis factor): ISO from CTD PMID:19324842
- Prpf8 (pre-mRNA processing factor 8): ISO from ClinVar PMID:11468273
- Impdh1 (inosine monophosphate dehydrogenase 1): ISO from ClinVar PMID:11875050
- Cat (catalase): treatment, IEP PMID:17514533
- Atf6 (activating transcription factor 6): ISO from ClinVar PMID:25741868
- Cln6 (CLN6, transmembrane ER protein): ISO from ClinVar PMID:19135028
- Vim (vimentin): ISO from CTD PMID:23075401
- Clrn1 (clarin 1): ISO from ClinVar PMID:22135276
- Fzd4 (frizzled class receptor 4): ISO from ClinVar; ISO from CTD PMID:17103440
- Mir96 (microRNA 96): ISO from CTD PMID:27208084
- Rho (rhodopsin): ISO from ClinVar PMID:11139241
- Ocln (occludin): ISO from CTD PMID:19324842
- Cdhr1 (cadherin-related family member 1): ISO from ClinVar PMID:17576681
- Mpdz (multiple PDZ domain crumbs cell polarity complex component): ISO from ClinVar PMID:23240096
- Mertk (MER proto-oncogene, tyrosine kinase): ISO from ClinVar PMID:28492532
- Efemp1 (EGF-like fibulin extracellular matrix protein 1): ISO from ClinVar PMID:10369267
- Mir182 (microRNA 182): ISO from CTD PMID:27208084
- Casp3 (caspase 3): IEP PMID:18836575
- Rp2 (RP2 activator of ARL3 GTPase): ISO from ClinVar PMID:10862093
- Vegfa (vascular endothelial growth factor A): ISO from CTD PMID:19324842
- Ssbp1 (single stranded DNA binding protein 1): ISO from ClinVar PMID:25741868
- Vsx1 (visual system homeobox 1): ISO from CTD PMID:15051220
- Nr2e3 (nuclear receptor subfamily 2, group E, member 3): ISO from ClinVar PMID:17564971
- Il10 (interleukin 10): ISO PMID:21273540 | treatment, ISO PMID:23720065
- Prom1 (prominin 1): ISO from ClinVar PMID:10205271
- Abca4 (ATP binding cassette subfamily A member 4): ISO from ClinVar PMID:10090887
- Mvk (mevalonate kinase): ISO from ClinVar PMID:16835861
- Ush2a (usherin): ISO from ClinVar PMID:10729113
- Lca5 (lebercilin LCA5): ISO from ClinVar PMID:23946133
- Best1 (bestrophin 1): ISO from ClinVar PMID:21273940
- Tspan12 (tetraspanin 12): ISO from ClinVar PMID:26244290
- Pkd2 (polycystin 2, transient receptor potential cation channel): ISO from CTD PMID:25013951
- Apoe (apolipoprotein E): susceptibility, ISO PMID:17562993
- Abcc6 (ATP binding cassette subfamily C member 6): ISO from ClinVar PMID:12673275
- Abat (4-aminobutyrate aminotransferase): ISO PMID:18412635
- Tyr (tyrosinase): ISO from ClinVar PMID:10987646
- Srd5a3 (steroid 5 alpha-reductase 3): ISO from ClinVar PMID:20637498
- Nos2 (nitric oxide synthase 2): ISO from CTD PMID:23075401
- Ift140 (intraflagellar transport 140): ISO from ClinVar PMID:17576681
- Sag (S-antigen visual arrestin): ISO from ClinVar PMID:15234147
- Mtnr1a (melatonin receptor 1A): ISO from CTD PMID:21915336
- Usp45 (ubiquitin specific peptidase 45): ISO from ClinVar PMID:25741868
- Phyh (phytanoyl-CoA 2-hydroxylase): ISO from ClinVar PMID:10767344
- Icam1 (intercellular adhesion molecule 1): ISO from CTD PMID:19324842
- Cep290 (centrosomal protein 290): ISO from ClinVar PMID:16199547
- Gpr179 (G protein-coupled receptor 179): ISO from ClinVar PMID:28492532
- Gucy2e (guanylate cyclase 2E): ISO from ClinVar PMID:10951519
- Ctsd (cathepsin D): ISO from ClinVar PMID:16670177
- Mir183 (microRNA 183): ISO from CTD PMID:27208084
- Ppt1 (palmitoyl-protein thioesterase 1): ISO from ClinVar PMID:10191107
- Gfap (glial fibrillary acidic protein): IEP PMID:18836575
- Hgsnat (heparan-alpha-glucosaminide N-acetyltransferase): ISO from ClinVar PMID:17033958
- Adgrv1 (adhesion G protein-coupled receptor V1): ISO from ClinVar PMID:19357117
- Rlbp1 (retinaldehyde binding protein 1): ISO from ClinVar PMID:10102299
- Kcnv2 (potassium voltage-gated channel modifier subfamily V member 2): ISO from ClinVar PMID:16909397
- Map2k3 (mitogen activated protein kinase kinase 3): treatment, IDA PMID:16805832
- Ahi1 (Abelson helper integration site 1): ISO from ClinVar PMID:15322546
- Cyp4v3 (cytochrome P450, family 4, subfamily v, polypeptide 3): ISO from ClinVar PMID:16179904
- Mthfr (methylenetetrahydrofolate reductase): ISO PMID:20532821
- Grk1 (G protein-coupled receptor kinase 1): IEP PMID:10549637; ISO from ClinVar PMID:25741868
- Pex7 (peroxisomal biogenesis factor 7): ISO from ClinVar PMID:12325024
- Thy1 (Thy-1 cell surface antigen): IEP PMID:18836575; ISO from CTD PMID:23075401
- Cerkl (CERK like autophagy regulator): ISO from ClinVar PMID:14681825
- Afg3l2 (AFG3 like matrix AAA peptidase subunit 2): ISO from ClinVar PMID:26467025
- Col18a1 (collagen type XVIII alpha 1 chain): ISO from ClinVar PMID:12415512
- Snrnp200 (small nuclear ribonucleoprotein U5 subunit 200): ISO from ClinVar PMID:24938718
- Prpf31 (pre-mRNA processing factor 31): ISO from ClinVar PMID:28492532
- Crb1 (crumbs cell polarity complex component 1): ISO from ClinVar PMID:15623792
- Aqp4 (aquaporin 4): IEP PMID:18836575
- Col9a1 (collagen type IX alpha 1 chain): ISO from CTD PMID:16909383
- Cngb1 (cyclic nucleotide gated channel subunit beta 1): ISO from ClinVar PMID:15557452
- Pygm (glycogen phosphorylase, muscle associated): ISO from ClinVar PMID:10918252
- Bbs5 (Bardet-Biedl syndrome 5): ISO from ClinVar PMID:28492532
- Dync2h1 (dynein cytoplasmic 2 heavy chain 1): ISO from ClinVar PMID:25741868
- Wdr19 (WD repeat domain 19): ISO from ClinVar PMID:22019273
- Hmox1 (heme oxygenase 1): ISO from CTD PMID:23075401
- Ap5z1 (adaptor related protein complex 5 subunit zeta 1): ISO from ClinVar PMID:20613862
- Coq8b (coenzyme Q8B): ISO from ClinVar PMID:25741868
- Wdpcp (WD repeat containing planar cell polarity effector): ISO from ClinVar PMID:17576681
- Cnga3 (cyclic nucleotide gated channel subunit alpha 3): ISO from ClinVar PMID:14757870
- Uchl1 (ubiquitin C-terminal hydrolase L1): IEP PMID:18836575
- Ttpa (alpha tocopherol transfer protein): ISO from CTD PMID:11752462
- Epas1 (endothelial PAS domain protein 1): ISO PMID:14608355
- Pdgfb (platelet derived growth factor subunit B): ISO from CTD PMID:11840346
- Mmachc (metabolism of cobalamin associated C): ISO from ClinVar PMID:16311595
- Ptprc (protein tyrosine phosphatase, receptor type, C): ISO from CTD PMID:19324842
- Gpr143 (G protein-coupled receptor 143): ISO from ClinVar PMID:15965158
- Sirt1 (sirtuin 1): ISO from CTD PMID:23217256
- Iqcb1 (IQ motif containing B1): ISO from ClinVar PMID:15723066
- Rpgr (retinitis pigmentosa GTPase regulator): ISO from ClinVar PMID:10480356
- Chat (choline O-acetyltransferase): ISO from CTD PMID:23075401
- Rp1l1 (RP1 like 1): ISO from ClinVar PMID:16199547
- Ctc1 (CST telomere replication complex component 1): ISO from ClinVar PMID:22267198
- Cfap410 (cilia and flagella associated protein 410): ISO from ClinVar PMID:25741868
- Nmnat1 (nicotinamide nucleotide adenylyltransferase 1): ISO from ClinVar PMID:22842229
- Mttp (microsomal triglyceride transfer protein): ISO from ClinVar PMID:18027103
- Tpp1 (tripeptidyl peptidase 1): ISO from ClinVar PMID:10330339
- Pcare (photoreceptor cilium actin regulator): ISO from ClinVar PMID:20398886
- Atxn1 (ataxin 1): ISO from CTD PMID:28182653
- Rpgrip1 (RPGR interacting protein 1): ISO from ClinVar PMID:11528500
- Cdh3 (cadherin 3): ISO from ClinVar PMID:12445216
- Aire (autoimmune regulator): ISO from ClinVar PMID:10677297

Genes annotated directly: ISO from ClinVar (12):
- Acbd5 (acyl-CoA binding domain containing 5)
- Bbs9 (Bardet-Biedl syndrome 9)
- Cacna1f (calcium voltage-gated channel subunit alpha1 F)
- Cngb3 (cyclic nucleotide gated channel subunit beta 3)
- Dram2 (DNA damage regulated autophagy modulator 2)
- Ift172 (intraflagellar transport 172)
- Ift74 (intraflagellar transport 74)
- Impg2 (interphotoreceptor matrix proteoglycan 2)
- Lama1 (laminin subunit alpha 1)
- Lrp5 (LDL receptor related protein 5)
- Nyx (nyctalopin)
- Vps13b (vacuolar protein sorting 13 homolog B)
